Organism: Mus musculus
Source: MSigDB 2026.2.Mm, Mammalian Phenotype Ontology

Members (7):
- Tuft1 (tuftelin 1)
- Sharpin (SHANK-associated RH domain interacting protein)
- Traf3ip2 (TRAF3 interacting protein 2)
- Kcnt1 (potassium channel, subfamily T, member 1)
- Scn11a (sodium channel, voltage-gated, type XI, alpha)
- Col6a5 (collagen, type VI, alpha 5)
- Col17a1 (collagen, type XVII, alpha 1)

Gene set: MP_INCREASED_PRURITUS
abnormal presence or increased intensity of an uncomfortable sensation resulting from irritation of the skin or mucous membranes that evokes the desire or reflex to rub or scratch
Exact source: MP:0010072
